Organism: Homo sapiens
Source: Harmonizome dataset DISEASES Text-mining Gene-Disease Association Evidence Scores
Set type: disease
Association: gene-disease associations from automated text-mining of biomedical literature
Measurement: association by text-mining

Genes (23):
MYOC FOXC1 CYP1B1 PITX2 ZBTB17 HRAS LTBP3 OPTN LTBP2 WDR36 FOXP2 VSX1 PRB3 PAX6 PNPLA6 NTF4 CREBBP IKBKG NEUROD1 LCT TGFB2 MKI67 AQP4

Set: juvenile glaucoma
